7-methylguanosine mRNA capping
Canis lupus familiaris, Gene Ontology annotations

The sequence of enzymatic reactions by which the mRNA 5' cap structure, an inverted 7-methylguanosine linked via a 5'-5' triphosphate bridge (m7G(5')ppp(5')X) to the first transcribed residue, is added to a nascent transcript. Additional methylation can occur on the ribose sugars of the first and second nucleotides adjacent to the m7G nRNA cap. These methylations are often referred to as N6,2'-O-dimethyladenosine (m6,2A) and N6,2'-O-dimethylguanosine (m6,2G), respectively.

Identifier: GO:0006370
Synonyms: 5' mRNA capping; 5'-end mRNA processing; mRNA capping
Parent terms: is a mRNA processing; is a 7-methylguanosine RNA capping
Aspect: biological process
Evidence codes: IBA biological aspect of ancestor; IEA electronic annotation

Genes annotated directly (8):
- A0A8I3PNT1: involved in, IEA; IBA
- NCBP1 (nuclear cap binding protein subunit 1): involved in, IEA
- RAMAC (RNA guanine-7 methyltransferase activating subunit): involved in, IBA
- RNGTT (RNA guanylyltransferase and 5'-phosphatase): involved in, IEA
- CMTR1 (cap methyltransferase 1): involved in, IEA
- CMTR2 (cap methyltransferase 2): involved in, IBA; IEA
- RNMT (RNA guanine-7 methyltransferase): involved in, IEA; IBA
- A0A8I3PGD2: involved in, IEA; IBA
